Gene list: GOBP_MICROTUBULE_ORGANIZING_CENTER_ORGANIZATION
Species: Homo sapiens
Database: MSigDB 2026.2.Hs, GO biological process
Description: microtubule organizing center organization
Exact source: GO:0031023

Members (155):
SPICE1 STIL CCDC61 NDE1 CCNF NDEL1 RAB6C BCL2L10 PDE4DIP PCM1 CHMP2B WDR90 CEP120 HAUS5 BRSK1 PARD6A GCC2 HAUS3 CHMP4B ARHGEF10 CTNNB1 SSX2IP FBXL13 PDCD6IP CEP68
ATF5 TUBE1 CHMP1B CHD3 NEK2 PCLAF CEP295NL CDK1 FOXJ1 GOLGA2 UXT SLC16A1 RBX1 CLASP2 CEP135 CKAP5 CCNL2 SASS6 CCDC15 CDC20B SDCCAG8 CUL1 TUBA1A CLASP1 XRCC3
NIN CHEK1 CETN3 USP33 KIAA0753 UVRAG CNTLN PARD6B KIAA1614 SIRT1 CCDC102B HAUS6 SGO1 C2CD3 NDC80 TMEM67 PAFAH1B1 MAP9 CDK11A CSAG1 ALMS1 KIF3B PLK1 CDK11B ARL2
PLK2 POC1B PARD6G ITGB1BP2 TRIM37 CDK2 CHMP5 HAUS1 NPM1 KIF11 UBXN2B VPS4B KIF15 ODF2 CNTROB DEUP1 CENATAC CEP250 KIF3A RBM14 PLK4 CEP192 RTTN HAUS8 CCDC78
CHORDC1 CEP152 DNM2 BBS4 CEP131 CETN2 CHMP1A BRCA2 NSFL1C GEN1 DZIP1 E2F4 NUP62 CHMP3 CEP63 KAT2A CEP76 CROCC CETN1 AURKA XRCC2 HAUS7 WDR62 CCDC57 DCTN1
CHMP4C SAC3D1 PKHD1 CEP85 SKP1 POC5 PPP1R35 MARK4 C10orf90 PKD2 KIF25 HEPACAM2 CEP44 BRCA1 FBXW5 NAT10 HAUS4 CPAP CHMP2A KAT2B ROCK2 CCNL1 MCIDAS HAUS2 CEP295
SAXO6 CEP72 CDK5RAP2 PPP1R12A CCP110
